Organism: Saccharomyces cerevisiae S288C
Source: Alliance of Genome Resources disease annotations
Evidence codes: IEA electronic annotation

Associated genes (2):
- MET12 (methylenetetrahydrofolate reductase (NAD(P)H) MET12): implicated via orthology, IEA based on MTHFR (Hsa)
- MET13 (methylenetetrahydrofolate reductase (NAD(P)H) MET13): implicated via orthology, IEA based on MTHFR (Hsa)

Further genes annotated to more specific terms (1):
- BEM1 (phosphatidylinositol-3-phosphate-binding protein BEM1)

Disease: mitral valve disease
Identifier: DOID:61
Synonyms: chronic rheumatic mitral valve; disease of mitral valve; Mitral RH valve dis.; rheumatic disease of mitral valve; Rheumatic mitral insufficiency; rheumatic mitral valve changes
Parent terms: is a heart valve disease
Child terms with annotated genes: mitral valve prolapse (1)
